GO term: hydrolase activity, acting on carbon-nitrogen (but not peptide) bonds, in linear amides
Species: Candida tropicalis MYA-3404
Database: Gene Ontology annotations
Description: Catalysis of the hydrolysis of any non-peptide carbon-nitrogen bond in a linear amide.
Identifier: GO:0016811
Parent terms: is a hydrolase activity, acting on carbon-nitrogen (but not peptide) bonds
Child terms with annotated genes: allophanate hydrolase activity (1); amidase activity (2); chitin deacetylase activity (1); ureidoglycolate hydrolase activity (1); N-acetylglucosamine-6-phosphate deacetylase activity (1); tubulin deacetylase activity (1)
Aspect: molecular function
Evidence codes: IEA electronic annotation

Genes annotated directly: enables, IEA (8):
HST1 YDC1 CTRG_03939 CTRG_02387 HST2 CTRG_04984 CTRG_00037 CTRG_04986

Further genes annotated to more specific terms (7):
HOS2, CTRG_05830, PNC1, DAC1, CDA2, CTRG_00273, DUR1,2
